Disease: autosomal dominant intellectual developmental disorder 61
Species: Danio rerio
Database: Alliance of Genome Resources disease annotations
Description: An autosomal dominant intellectual developmental disorder characterized by global developmental delay apparent in infancy with mildly impaired intellectual development, expressive speech delay, and behavioral abnormalities, including autism spectrum disorder and attention deficit-hyperactivity disorder (ADHD) that has material basis in heterozygous mutation in the MED13 gene on chromosome 17q23.
Identifier: DOID:0061034
Synonyms: autosomal dominant mental retardation 61; intellectual developmental disorder 61; MRD61
Parent terms: is a autosomal dominant intellectual developmental disorder
Evidence codes: IEA electronic annotation

Associated genes (2):
- med13a (mediator complex subunit 13a): implicated via orthology, IEA based on MED13 (Hsa)
- med13b (mediator complex subunit 13b): implicated via orthology, IEA based on MED13 (Hsa)
